# Brain - Substantia Nigra Male 40-49

Organism: Homo sapiens
Source: Enrichr library GTEx Tissues V8 2023
Set type: genes expressed above or below average in a tissue or tissue sample
Resource: https://gtexportal.org/home/

Up-regulated or higher (100):
ABCA2, ADARB2, ANKRD40, ASPA, BCAS1, CA14, CARNS1, CDK18, CHADL, CHST6, CLDND1, CLEC19A, CLEC9A, CMTM5, CNDP1, CNP, CNTN2, CNTNAP4, COL9A2, CTNNA3, DBNDD2, DBX2, DOHH, DYNC1LI2, ERMN,
EVI2A, FEZ1, FGF1, FOXB1, GCSH, GPR37, GPR62, GPRC5B, HAPLN2, HIPK2, HMX1, ITPKB, KCNE5, KCNG4, KIF6, KLHL32, KLRC2, KLRC3, LHPP, LLGL1, LPAR1, LUZP2, MAG, MARCKSL1, MBP,
MKRN3, MOBP, MOG, MTURN, NIPA1, NIPAL3, NKAIN2, NKX6-2, NTS, NTSR2, OLIG1, OR2L13, P2RY12, PAIP2B, PAQR6, PDE6B, PIP4K2A, PIRT, PKP4, PLEKHB1, PLP1, PRR18, PRRG1, QDPR, RGS8,
RND2, RNF141, ROM1, RPE65, S100B, SCRG1, SEC14L5, SHTN1, SLAIN1, SLC5A11, SLC6A11, SLCO1A2, SPOCK3, SPX, SYNJ2, TMEM144, TMEM235, TMEM278, TP53INP2, TRIL, TRIM41, TSC22D4, TTYH2, ZFP57, ZNF488
